# regulation of interleukin-10 production

Organism: Homo sapiens
Source: Harmonizome dataset GO Biological Process Annotations 2025
Set type: biological process
Association: gene-biological process associations from curated gene annotations
Measurement: association by literature curation

Any process that modulates the frequency, rate, or extent of interleukin-10 production. (Gene Ontology, GO_0032653)

Genes (47):
- TIGIT (T cell immunoreceptor with Ig and ITIM domains)
- PDCD1LG2 (programmed cell death 1 ligand 2)
- TSLP (thymic stromal lymphopoietin)
- CD46 (CD46 molecule)
- IL23R (interleukin 23 receptor)
- NOD2 (nucleotide binding oligomerization domain containing 2)
- STAT3 (signal transducer and activator of transcription 3)
- PLCG2 (phospholipase C gamma 2)
- CD28 (CD28 molecule)
- LILRA5 (leukocyte immunoglobulin like receptor A5)
- LGALS9 (galectin 9)
- PIBF1 (progesterone immunomodulatory binding factor 1)
- HSPD1 (heat shock protein family D (Hsp60) member 1)
- VSIR (V-set immunoregulatory receptor)
- DLL1 (delta like canonical Notch ligand 1)
- IL6 (interleukin 6)
- TNFRSF21 (TNF receptor superfamily member 21)
- LILRB4 (leukocyte immunoglobulin like receptor B4)
- PYCARD (PYD and CARD domain containing)
- IL23A (interleukin 23 subunit alpha)
- XCL1 (X-C motif chemokine ligand 1)
- TLR9 (toll like receptor 9)
- JAK3 (Janus kinase 3)
- HLA-DRB1 (major histocompatibility complex, class II, DR beta 1)
- HMGB1 (high mobility group box 1)
- LILRB1 (leukocyte immunoglobulin like receptor B1)
- IL13 (interleukin 13)
- AGER (advanced glycosylation end-product specific receptor)
- ISG15 (ISG15 ubiquitin like modifier)
- IL12B (interleukin 12B)
- TRIB2 (tribbles pseudokinase 2)
- FCGR2B (Fc gamma receptor IIb)
- SYK (spleen associated tyrosine kinase)
- PRKCZ (protein kinase C zeta)
- FOXP3 (forkhead box P3)
- IL4 (interleukin 4)
- INAVA (innate immunity activator)
- CD40LG (CD40 ligand)
- CLEC7A (C-type lectin domain containing 7A)
- F2RL1 (F2R like trypsin receptor 1)
- CD274 (CD274 molecule)
- TLR4 (toll like receptor 4)
- CD47 (CD47 molecule)
- IRF4 (interferon regulatory factor 4)
- THBS1 (thrombospondin 1)
- TYROBP (transmembrane immune signaling adaptor TYROBP)
- TNFSF4 (TNF superfamily member 4)

Link: http://amigo.geneontology.org/amigo/term/GO:0032653
